# GO0046330 positive regulation of jnk cascade

Organism: Mus musculus
Source: miEAA, miRWalk GO mature

microRNAs (30):
- mmu-miR-297a-5p
- mmu-miR-181a-5p
- mmu-miR-124-3p
- mmu-miR-34b-5p
- mmu-miR-362-5p
- mmu-miR-301b-3p
- mmu-mir-483
- mmu-miR-1a-3p
- mmu-miR-7b-5p
- mmu-miR-298-5p
- mmu-miR-122-5p
- mmu-let-7e-5p
- mmu-miR-541-5p
- mmu-miR-351-5p
- mmu-miR-133a-3p
- mmu-miR-23b-3p
- mmu-miR-340-5p
- mmu-let-7e
- mmu-miR-136-5p
- mmu-miR-17-5p
- mmu-miR-190a-5p
- mmu-miR-26a-5p
- mmu-miR-19b-3p
- mmu-miR-183-5p
- mmu-miR-425-5p
- mmu-miR-23a-3p
- mmu-miR-9-5p
- mmu-miR-758-3p
- mmu-miR-125b-5p
- mmu-miR-141-3p
